Organism: Homo sapiens
Source: Harmonizome dataset Pathway Commons Protein-Protein Interactions
Set type: interacting protein
Association: protein-protein associations from low-throughput or high-throughput protein-protein interaction data
Measurement: association by data aggregation

Genes (109):
- C6 (complement C6)
- APOA4 (apolipoprotein A4)
- ITGB2 (integrin subunit beta 2)
- C1S (complement C1s)
- SERPIND1 (serpin family D member 1)
- C1QBP (complement C1q binding protein)
- HNF1A (HNF1 homeobox A)
- COPS6 (COP9 signalosome subunit 6)
- F11 (coagulation factor XI)
- APOC1 (apolipoprotein C1)
- OPTN (optineurin)
- AGT (angiotensinogen)
- C4A (complement C4A (Chido/Rodgers blood group))
- THBS1 (thrombospondin 1)
- AHSG (alpha 2-HS glycoprotein)
- SAA2 (serum amyloid A2)
- FGA (fibrinogen alpha chain)
- CPN1 (carboxypeptidase N subunit 1)
- HPR (haptoglobin-related protein)
- CACNB3 (calcium voltage-gated channel auxiliary subunit beta 3)
- C4BPA (complement component 4 binding protein alpha)
- CP (ceruloplasmin)
- CACNA1C (calcium voltage-gated channel subunit alpha1 C)
- APOC2 (apolipoprotein C2)
- BDKRB2 (bradykinin receptor B2)
- HNF4A (hepatocyte nuclear factor 4 alpha)
- F12 (coagulation factor XII)
- GNAI2 (G protein subunit alpha i2)
- CFB (complement factor B)
- CD5L (CD5 molecule like)
- ECE1 (endothelin converting enzyme 1)
- EPYC (epiphycan)
- C3 (complement C3)
- VTN (vitronectin)
- ITIH4 (inter-alpha-trypsin inhibitor heavy chain 4)
- IGLL5 (immunoglobulin lambda like polypeptide 5)
- PRCP (prolylcarboxypeptidase)
- GNAI1 (G protein subunit alpha i1)
- KLK1 (kallikrein 1)
- F2 (coagulation factor II, thrombin)
- IGFALS (insulin like growth factor binding protein acid labile subunit)
- TRIM33 (tripartite motif containing 33)
- KIAA0753 (KIAA0753)
- APCS (amyloid P component, serum)
- MEP1A (meprin A subunit alpha)
- HABP2 (hyaluronan binding protein 2)
- ELANE (elastase, neutrophil expressed)
- HP (haptoglobin)
- DUOX1 (dual oxidase 1)
- PLG (plasminogen)
- CACNA1D (calcium voltage-gated channel subunit alpha1 D)
- KLC1 (kinesin light chain 1)
- CD93 (CD93 molecule)
- A1BG (alpha-1-B glycoprotein)
- C1R (complement C1r)
- FGG (fibrinogen gamma chain)
- CTSG (cathepsin G)
- FTL (ferritin light chain)
- C4BPB (complement component 4 binding protein beta)
- SERPINA1 (serpin family A member 1)
- DNA2 (DNA replication helicase/nuclease 2)
- GCC2 (GRIP and coiled-coil domain containing 2)
- CAPN2 (calpain 2)
- RXFP4 (relaxin family peptide/INSL5 receptor 4)
- CACNA2D2 (calcium voltage-gated channel auxiliary subunit alpha2delta 2)
- APOC3 (apolipoprotein C3)
- LBP (lipopolysaccharide binding protein)
- CAPN1 (calpain 1)
- IGLC2 (immunoglobulin lambda constant 2)
- APOA2 (apolipoprotein A2)
- CTSK (cathepsin K)
- APOM (apolipoprotein M)
- UBE2L3 (ubiquitin conjugating enzyme E2 L3)
- FGB (fibrinogen beta chain)
- GC (GC vitamin D binding protein)
- APOE (apolipoprotein E)
- APP (amyloid beta precursor protein)
- KLKB1 (kallikrein B1)
- C9 (complement C9)
- ITIH1 (inter-alpha-trypsin inhibitor heavy chain 1)
- SAA4 (serum amyloid A4, constitutive)
- CTSS (cathepsin S)
- BDKRB1 (bradykinin receptor B1)
- CACNB2 (calcium voltage-gated channel auxiliary subunit beta 2)
- GP1BA (glycoprotein Ib platelet subunit alpha)
- COL6A6 (collagen type VI alpha 6 chain)
- PON1 (paraoxonase 1)
- PON3 (paraoxonase 3)
- KIRREL1 (kirre like nephrin family adhesion molecule 1)
- ASPM (assembly factor for spindle microtubules)
- A2M (alpha-2-macroglobulin)
- CFH (complement factor H)
- LUM (lumican)
- TTR (transthyretin)
- IGHG2 (immunoglobulin heavy constant gamma 2 (G2m marker))
- ORM2 (orosomucoid 2)
- SHBG (sex hormone binding globulin)
- PROS1 (protein S)
- PREP (prolyl endopeptidase)
- ITIH2 (inter-alpha-trypsin inhibitor heavy chain 2)
- ALB (albumin)
- KRT1 (keratin 1)
- FN1 (fibronectin 1)
- SPTLC2 (serine palmitoyltransferase long chain base subunit 2)
- PLAUR (plasminogen activator, urokinase receptor)
- CLU (clusterin)
- HRG (histidine rich glycoprotein)
- AMBP (alpha-1-microglobulin/bikunin precursor)
- APOA1 (apolipoprotein A1)

Gene list: KNG1
kininogen 1. This gene uses alternative splicing to generate two different proteins- high molecular weight kininogen (HMWK) and low molecular weight kininogen (LMWK). HMWK is essential for blood coagulation and assembly of the kallikrein-kinin system. Also, bradykinin, a peptide causing numerous physiological effects, is released from HMWK. Bradykinin also functions as an antimicrobial peptide with antibacterial and antifungal activity. In contrast to HMWK, LMWK is not involved in blood coagulation. Three transcript variants encoding different isoforms have been found for this gene.[provided by RefSeq, Nov 2014] (NCBI Entrez Gene Database, 3827)
Link: http://www.ncbi.nlm.nih.gov/gene/3827
